Gene set: npc1
Species: Homo sapiens
Database: Harmonizome dataset GeneRIF Biological Term Annotations
Description: Niemann-Pick disease, type C1. This gene encodes a large protein that resides in the limiting membrane of endosomes and lysosomes and mediates intracellular cholesterol trafficking via binding of cholesterol to its N-terminal domain. It is predicted to have a cytoplasmic C-terminus, 13 transmembrane domains, and 3 large loops in the lumen of the endosome - the last loop being at the N-terminus. This protein transports low-density lipoproteins to late endosomal/lysosomal compartments where they are hydrolized and released as free cholesterol. Defects in this gene cause Niemann-Pick type C disease, a rare autosomal recessive neurodegenerative disorder characterized by over accumulation of cholesterol and glycosphingolipids in late endosomal/lysosomal compartments.[provided by RefSeq, Aug 2009] (NCBI Entrez Gene Database, 4864)
Set type: biological term
Association: gene-biological term associations from literature-supported statements describing functions of genes
Measurement: association by literature curation

Genes (26):
- SREBF1 (sterol regulatory element binding transcription factor 1)
- TMEM18 (transmembrane protein 18)
- INSR (insulin receptor)
- OSBPL5 (oxysterol binding protein like 5)
- ABCA1 (ATP binding cassette subfamily A member 1)
- BDNF (brain derived neurotrophic factor)
- STARD3 (StAR related lipid transfer domain containing 3)
- STX3 (syntaxin 3)
- PPARA (peroxisome proliferator activated receptor alpha)
- SREBF2 (sterol regulatory element binding transcription factor 2)
- ATP6V1H (ATPase H+ transporting V1 subunit H)
- NEGR1 (neuronal growth regulator 1)
- ABCG1 (ATP binding cassette subfamily G member 1)
- LAMP2 (lysosome associated membrane protein 2)
- FTO (FTO alpha-ketoglutarate dependent dioxygenase)
- MAF (MAF bZIP transcription factor)
- MTCH2 (mitochondrial carrier 2)
- APOA1 (apolipoprotein A1)
- MC4R (melanocortin 4 receptor)
- NPC1 (NPC intracellular cholesterol transporter 1)
- PTER (phosphotriesterase related)
- BACE1 (beta-secretase 1)
- FLOT1 (flotillin 1)
- ABCA7 (ATP binding cassette subfamily A member 7)
- NPC2 (NPC intracellular cholesterol transporter 2)
- APP (amyloid beta precursor protein)
